# plrg1

Organism: Homo sapiens
Source: Harmonizome dataset GeneRIF Biological Term Annotations
Set type: biological term
Association: gene-biological term associations from literature-supported statements describing functions of genes
Measurement: association by literature curation

pleiotropic regulator 1. This gene encodes a core component of the cell division cycle 5-like (CDC5L) complex. The CDC5L complex is part of the spliceosome and is required for pre-mRNA splicing. The encoded protein plays a critical role in alternative splice site selection. Alternatively spliced transcript variants encoding multiple isoforms have been observed for this gene. [provided by RefSeq, Jan 2011] (NCBI Entrez Gene Database, 5356)

Genes (3):
- PRPF19 (pre-mRNA processing factor 19)
- CDC5L (cell division cycle 5 like)
- PLRG1 (pleiotropic regulator 1)
